Organism: Canis lupus familiaris
Source: Gene Ontology annotations
Aspect: cellular component
Evidence codes: IEA electronic annotation

Genes annotated directly (3):
- LAMB2 (laminin subunit beta 2): part of, IEA
- LAMA1 (laminin subunit alpha 1): part of, IEA
- LAMC1 (laminin subunit gamma 1): part of, IEA

GO term: laminin-121 trimer
A laminin complex composed of alpha1, beta2 and gamma1 polypeptide chains.
Identifier: GO:0005608
Synonyms: laminin-121 complex; laminin-3 complex
Parent terms: is a laminin trimer
